Compounds and their targets, DrugCentral
Organism: Variola virus (isolate Human/India/Ind3/1967)

tecovirimat: Envelope protein F13 (C17L; inhibitor; mechanism of action; pEC50 7.382; viral envelope protein)
